Organism: Homo sapiens
Source: GenCC gene-disease validity submissions

Genes (1):
- SLC31A1 (solute carrier family 31 member 1): limited (unknown, Labcorp Genetics (formerly Invitae)) PMID:21882292 PMID:21937992; moderate (autosomal recessive, PanelApp Australia) PMID:35913762 PMID:36562171; moderate (autosomal recessive, G2P) PMID:21937992 PMID:35913762

Disease: neurodegeneration and seizures due to copper transport defect
Identifier: MONDO:0957211
